GO term: lactosylceramide 1,3-N-acetyl-beta-D-glucosaminyltransferase activity
Species: Xenopus tropicalis
Database: Gene Ontology annotations
Description: Catalysis of the reaction: a beta-D-Gal-(1->4)-beta-D-Glc-(1<->1)-Cer(d18:1(4E)) + UDP-N-acetyl-alpha-D-glucosamine = a beta-D-GlcNAc-(1->3)-beta-D-Gal-(1->4)-beta-D-Glc-(1<->1)-Cer(d18:1(4E)) + H+ + UDP.
Identifier: GO:0047256
Parent terms: is a acetylglucosaminyltransferase activity
Aspect: molecular function
Evidence codes: IEA electronic annotation

Genes annotated directly (2):
- dmac2 (distal membrane arm assembly component 2): enables, IEA
- b3gnt5 (UDP-GlcNAc:betaGal beta-1,3-N-acetylglucosaminyltransferase 5): enables, IEA
